# 2-Methylbutyryl-CoA Dehydrogenase Deficiency

Organism: Rattus norvegicus
Source: Rat Genome Database disease ontology annotations
Evidence codes: ISO sequence orthology

Genes annotated directly (1):
- Acadsb (acyl-CoA dehydrogenase, short/branched chain): ISO from CTD; ISO from OMIM; ISO from ClinVar PMID:10832746

Identifier: DOID:9003149
Synonyms: 2-MBCD Deficiency; 2-methylbutyric aciduria; 2-Methylbutyryl-Coenzyme A Dehydrogenase Deficiency; 2-Methylbutyryl Glycinuria; DEFICIENCY OF 2-METHYLBUTYRYL-COA DEHYDROGENASE; SBCADD
Parent terms: is a amino acid metabolic disorder
